# SNX22

Organism: Homo sapiens
Source: miEAA, miRTarBase mature

microRNAs (37):
hsa-miR-122-5p, hsa-miR-1247-3p, hsa-miR-1307-3p, hsa-miR-143-5p, hsa-miR-1827, hsa-miR-197-3p, hsa-miR-219b-3p, hsa-miR-302f, hsa-miR-3135b, hsa-miR-3190-5p, hsa-miR-3652, hsa-miR-3675-3p, hsa-miR-3926, hsa-miR-4284, hsa-miR-4423-5p, hsa-miR-4430, hsa-miR-4634, hsa-miR-4638-5p, hsa-miR-4649-3p, hsa-miR-4722-5p, hsa-miR-4768-3p, hsa-miR-4781-5p, hsa-miR-4787-5p, hsa-miR-504-3p, hsa-miR-548s,
hsa-miR-5693, hsa-miR-5698, hsa-miR-6499-3p, hsa-miR-6501-5p, hsa-miR-6511a-3p, hsa-miR-6511b-3p, hsa-miR-6741-3p, hsa-miR-6808-5p, hsa-miR-6849-3p, hsa-miR-6893-5p, hsa-miR-744-3p, hsa-miR-940
